Disease: F12-associated cold autoinflammatory syndrome
Species: Homo sapiens
Database: Orphanet rare diseases and associated genes
Description: A rare genetic autoinflammatory syndrome with skin involvement characterized by cold-induced urticarial rash without angioedema starting in infancy and systemic inflammation due to autosomal dominant mutations in the coagulation factor (12 (F-12) gene. In addition to cold-induced, non-pruritic urticarial rash, patients present with headache, mild to severe arthralgia, fatigue, subfebrile evening temperature, chills, and malaise. Systemic symptoms worsen during the cold season and over the years.
Identifier: ORPHA:617919
Parent terms: is a Genetic autoinflammatory syndrome with skin involvement; is a Hereditary periodic fever syndrome; is a Autoinflammatory syndrome with skin involvement

Associated genes (1):
- F12 (coagulation factor XII): disease-causing germline mutation(s), PMID:31924766
